Organism: Mus musculus
Source: miEAA, miRWalk GO mature

microRNAs (2):
mmu-miR-30e-5p, mmu-miR-301b-3p

microRNA set: GO0042765 gpi anchor transamidase complex
